Organism: Homo sapiens
Source: Harmonizome dataset Allen Brain Atlas Adult Human Brain Tissue Gene Expression Profiles
Set type: tissue
Association: gene-tissue associations by differential expression of gene across tissues
Measurement: gene expression by microarray

High expression (1183):
RIPOR1, SLPI, SLC22A6, CRYGN, WDR86-AS1, TWIST1, RRP7BP, DNAL4, SLC6A20, HCAR1, TIMM29, SLC13A4, SLC25A48, LRTM3, LYPD8, ENO1, CORO1A, B4GALT2, RASA4CP, KLK5, SIX1, WNT7B, ADGRB1, PLPPR3, CACNA1F,
SLC6A13, PGA3, FBLN2, PLAC9, DBNL, NLRC4, RPS2, HAMP, MIF, NAT14, SCARA5, GJB2, MAPK3, TRAPPC5, UBE2MP1, CFD, NUDT18, PTN, LDAH, NDUFS6, FLJ40288, RPAP1, PET100, PTPRF, C1QTNF9B,
CYP1A1, CDKN2D, EXOC3-AS1, FCGBP, EOLA1, WNT10B, SMIM1, DIO2, PTGDR, DNAJC2, ARHGEF28, HTT, DNPEP, STK16, MED16, C3orf52, RPL39L, NUMBL, GPR160, SLC29A4P1, OTUB2, GNB2, OSR1, CTU2, ADM5,
PHPT1, CD177, DGKA, TP53I11, XTBD1, PSMB3, NLE1, NTNG2, USE1, MGP, TAF7L, MYO16, ACOT2, EXD1, TLCD1, EIF4G1, WDR13, RAB34, NIBAN1, PPP1R26, TSTD1, GLT8D2, CENPW, STIM1, FAM110C,
C16orf89, ACOT8, DDX51, SRRD, TCAP, C22orf39, TIMM8B, MARCO, IFT25, CCDC24, FARP1, LRP3, PRDM6, KIF21B, LTBP4, ARL16, NAA10, MT3, C14orf93, VPS37D, TMEM205, ST6GALNAC6, PNMT, MESP1, BTBD2,
PYDC2, SLC29A4, PMVK, PIN1P1, SBF1, TNNT1, ERICH6, CFB, TOMM6, PSMB5, BRK1, CHMP2A, R3HDM4, NR1H3, TMEM59L, ARL6IP4, POTEKP, TSR3, WIZ, AURKAIP1, STK25, RIC8A, VSIG4, DNPH1, SPATA33,
IL34, ANAPC11, SLA, CCDC178, MYL6B, GRB2, MEIS3, EPN1, BLTP2, GOSR2, POC1A, RSPH9, ACP5, ACKR3, POLE4, CMBL, ATP5MC1, KCNJ13, PID1, PYCR3, FOXD2, PRKCD, MON1A, DLL3, TBC1D14,
POTEM, ZER1, CHLSN, LOC644172, COP1, INTS3, FAM32A, LYRM1, RANGAP1, SLC16A2, GOT1L1, TMEM52, CLBA1, THRA, COG1, COQ7, MRPL49, DDOST, NDUFA11, CD244, FHOD1, BOLA1, SMIM29, TMEM219, MCRIP1,
ITIH4, ARL10, BYSL, STAB1, SELENBP1, CRABP2, CHID1, PBX4, SIGLEC11, DGCR6, SPATC1L, TMSB10, HSFX1, CCDC124, SLBP, LINC02716, SKIC2, PNCK, C1R, DUX4L15, RASL10A, MTCH1, DDX49, TUFM, TNFRSF11A,
OGN, DSP, PTHLH, LYPLA2P1, RNF7, EMID1, BMP6, TWIST2, CBX6, NADK, HBQ1, GPT2, CLDN10, CLTB, EIPR1, NOP10, ELOB, M1AP, TASL, POLR2E, LSM4, UFC1, SAT1, TRIM6, THAP4,
CYP4Z2P, LAGE3, GPRIN1, AGBL1, LSM10, HSD11B1L, KLF8, NHLRC1, TIMM17B, UBE2S, CACNB3, NEURL1, LAMTOR2, NPTXR, POLR3A, SFXN5, DZIP1, STK32C, CEP15, RAB35, TBX15, TIPE1, CCL28, GTPBP6, SEMA4A,
ASCL2, PDXP, TAMM41, LYZL4, SGSM2, TCEA3, CEMIP, LOC100129291, WNK4, OAF, SLC25A18, DHDH, IL1B, DHX58, SORBS2, MEIOB, P2RX5, DES, TSFM, AP2S1, TMEM39B, BABAM2, CTXN1, QTGAL, LOC440792,
RMI2, ATP5PF, DRAXIN, GGCX, SVIL, CHST1, CDC6, ACADL, YAF2, LOC148430, SRM, NHP2, RNASEH2C, IGFBP5, GRK6, RILPL2, ERLEC1P1, RAC2, DGCR6L, SRR, NEURL1B, CCL4, DYDC2, AP5S1, TUSC2,
COA3, ENSA, ARL9, PRRG3, CFAP157, NDUFAF1, NBL1, ZNF511, TRMT1, PAK6, BATF3, RAB3IL1, BCKDK, CNIH2, THYN1, CPNE6, KLHDC8B, LRRN2, ALPL, CEBPA-DT, PSMB6, DUSP13B, NUDT2, GP1BB, TBCD,
PRELP, MRPL28, LOC729859, ALDH1A2, SIPA1L1, ATP5MF, TSPOAP1, PITPNM3, LY96, LOC100289143, IGHG4, PTGER3, SPC25, C8G, DOK6, NECAB2, SLC27A5, LOC388955, CHMP1B, NR0B1, FAM228A, XKR4, COA6, STOML1, GNG3,
DCAF7, ATOH7, GTF3C6, UBXN6, NTRK3, DCTPP1, PRRC2A, PLB1, BMP5, TMEM132A, CYP4X1, HTR1A, NOP16, CDH4, PRR19, BCAN, ERCC1, DCTN3, SPMIP8, TOMM22, ADGRG1, SHANK1, BCR, TSKU, ZSCAN18,
LMAN2, VCX, UBL4B, ZMYND19, DCDC2, IFT27, SLC39A4, TMEM54, TECPR1, MSL3B, DVL1, IFT22, MRC2, ZNRD2, ABI1, TMEM9, NNAT, YPEL1, CAPSL, FOXRED2, RSPH10B, ALDH1L1, SLN, LSP1, DDN,
COL3A1, MRPL41, SPINK9, PRODH, EPB41L4B, PSMD8, TTYH1, TMEM42, LOC645166, TSPAN16, BAD, CATSPERZ, MZT2B, FZD8, CCL3, DTNBP1, LINC00260, NIT2, B4GALNT4, VDR, SYT17, ADCK2, NIP7, ABCA3, NUDT9P1,
MAP1LC3A, TMEM8B, HTRA2, ADAP1, FBXW9, TRIM27, DECR2, CYP1B1, INSYN1, SKAP2, ARPC4, F12, PALM, GARIN1B, STMN3, CCDC106, MPO, GDAP1L1, DOC2A, HSF2BP, STYK1, DNAJC30, SAMD1, TPM1, OCM2,
EFNB2, JMJD4, GLRX5, TMEM234, CDK10, LARP4B, CRIP2, ZNF517, C1orf53, FRZB, CENPBD2P, DGKZ, GNB1L, MAP4K1, GLDC, VIM, CFHR3, FRRS1L, C1QL2, PLEKHJ1, HAX1, KNCN, METTL2B, NUDT16L1, LYRM9,
TMEM233, LDOC1, SFRP2, PROSER3, C2CD4C, PSD4, USP7, GRP, CALHM6, GYPE, CYP2C18, CX3CL1, TG, SLC5A5, SNAPC5, PPM1N, RGR, SLC39A3, LRFN3, KLHL23, LOC100287728, CFH, DCAF11, CHCHD6, BEX2,
RAD23A, GXYLT2, ANGPTL1, COL26A1, INKA2, DUSP14, LRCOL1, SIVA1, MRPL10, ZNRF1, BRMS1L, GRIK5, VCX2, CYP21A2, SNRPD2, IGSF22, COL5A3, PEA15, FLJ12825, GRAMD4, UBL5, ARHGAP33, SPATS1, NAA11, WDR86,
MRPL14, NEK2, SPATA31E1, TTYH3, TPM3, CREB3, HBG2, PRR7, DCSTAMP, CPSF4, CCL3L1, ADIRF, FAHD2A, FKBP1B, GPN2, MEGF8, NOL4L, SERTM1, NBAS, SH3GLB2, SPMIP2, AOX1, CHI3L2, NUPR2, MORN3,
CHPF2, SIN3B, ELK1, DDX41, NR2F1, CCS, C1QA, EXOSC5, JPH4, ASB1, CEP170B, PDPK1, OLFML2B, DPCD, NDST2, RAB36, C2orf80, PVT1, TVP23A, CCDC196, BTC, WDR24, PRRC2B, TBC1D26, RASGEF1A,
SEMA4F, CEBPD, PRADC1, TNFSF12, PCDH19, ADAMTSL3, BAP1, DMAP1, AP1S1, CDK5, KCNG1, CANX, TIMM13, RAD1, HGFAC, PARVB, MAST3, EMC8, TADA3, PPP1R16A, PLXNA1, PXMP4, ANXA11, LPA, TLR7,
MAPK8IP2, LOC375196, NOL4, B4GALNT1, LINC00847, MEA1, ANGPTL6, GID4, CNOT12, PGM2L1, ATP2B4, YWHAH-AS1, CDK20, ARHGDIG, GUCY2F, MRTO4, YIF1B, LOC389895, MED8, PTGER4, OTUB1, BFSP1, BACC1, PPP4R4, LOC389332,
GADD45GIP1, SAMD15, SSTR1, RNF2, BBLN, TMIE, PLEKHA2, ARHGAP28, CGREF1, HRAS, PRDM12, KRT86, TXN, GPC4, GET4, CMSS1, CHD5, F8A1, SF3B5, PRKAA2, WDR54, TOMM5, TMED1, HINT2, DUSP5P1,
NT5DC3, CCN3, SNRNP27, PSMA5, LOXL3, TTC9B, NABP1, FMOD, FXYD6, PWP2, MRPS24, DNAJB2, DCTD, EIF6, FBXO2, DHX37, LOC399815, B9D1, ZNF787, VPS4A, TTC28, TRIM45, OAZ2, CFAP410, ZNF777,
LRRC73, SLX9P1, TMEM53, LINC00239, MVD, MRPL55, ARF5, DLK2, LOC100128979, DDX25, C1QL3, MMD2, UTS2B, DNLZ, GOLGA2P7, IMPG1, ENDOU, C2CD2L, POLR3GL, SEMA3D, CYP3A4, SNF8, TEKT2, PAM16, MPND,
LOC100288911, FAM20A, RUVBL2, MECR, NDUFB1, VPS25, RXRA, CALM3, CTH, MICOS13, MYCNOS, CYTH4, CCDC167, AP2A1, SNTA1, GRIN3A, MFSD12, AKAP14, NAGK, SLC25A19, KCNQ2, SMARCD3, VKORC1L1, LOC100288570, SYT5,
SEMA6B, DRC5, DUSP23, FBP1, ARPC2, LARS2, TRAPPC6A, MRPL24, COL23A1, TMEM256, ZNF449, GSG1, OGG1, ANAPC15, LRRC56, CPLX3, ZNF469, KLK7, LIPH, RGS14, PLXND1, FLRT1, SEC61G, AP3D1, AP3B2,
PRKAG1, TSPAN17, LOC100131482, SYNPO, ARMC10P1, COL10A1, RAB11FIP1, LINC01140, PPP2R1A, ZNF436, TYW1, SERPING1, FBF1, GFUS, CABYR, MPV17L2, ZNF628, ADCY5, ALG1L1P, COL1A1, NOL9, ZDHHC16, ANKRD6, NDUFA13, DLGAP3,
PHF13, ADAMTS7, GYPB, RTF1, RHOV, LINC02880, MAGED1, TCF25, AP3S1, LOC100132304, COA8, SELENOW, TSSC4, SLIT3, PLD3, TRAPPC2L, IL17D, TPRG1L, PDGFRL, SLC2A12, NPM3, UBE2L6, HLA-DQA1, GNPDA1, CCDC86,
PSD, KLHL36, WNT16, NCBP2AS2, FAM171A2, FBXO6, TLE1, SPATA31C1, TUBB7P, ZMYM3, SLC22A3, GIT1, C1orf50, PPIH, RGS12, FAHD2B, CENPF, RITA1, SLX9, HMGA1, RTL8A, AFAP1, ATF7IP2, NUDCD3, ZNF215,
SP8, DUSP28, LRRN4CL, CSNK2A2, AKIRIN2, SAXO4, SNRPD2P1, ICAM3, LCMT1, HAPLN1, METTL6, ADAMTS10, TP53, KHDC1, CENPBD1P, FCGR1BP, AP1M2, FLJ45248, PGAP6, UROD, RLBP1, GOLM1, LINGO2, GNB4, COMMD1,
IAH1, HLA-DRB4, TMEM200A, HSD17B6, GDF1, PMM1, PTPRN, FMNL1, SLC22A9, PPP1R12C, SLC26A4-AS1, PTRH1, SEL1L2, ACOX3, CD48, PGAM5, MMD, PPP1R1A, TMEM161A, LOC729305, AGAP3, CHD3, AGRN, SETDB2, SPPL3,
SNUPN, PDE2A, IFNGR2, MYOM2, VSTM4, CHMP1A, MED15, MLLT11, OLFML3, NUDT14, USP11, LGALS2, FGFR3, HES7, STOX1, GANAB, GHR, RIMBP2, HABP2, NCAN, PABPC4L, PSMG3-AS1, ALKAL2, AGPAT2, DNAJA1,
NR2E1, COPE, GPR137, NLGN2, TESK1, PEX7, POLR2L, FADS3, PTGFR, METTL26, HHIPL1, RUSC2, FGF22, B3GNT2, YJEFN3, ING5, CA11, HBG1, PLPBP, PPP1R1B, H2BC12, SCAP, GPS2, CPT1C, GET3,
PPOX, CYB5D2, AUNIP, ADORA2B, BAIAP2, LRRC20, DQX1, PPP1R15A, SH3TC1, TENM3, COMMD7, RAB27B, CRMP1, GAS2L1, MTPN, ARMCX5, SQOR, KIFC3, TLCD2, BTBD9, APRT, ZNF512B, COMMD10, MAFG, SH3RF1,
PCDH20, ABCC11, LRFN2, TNR, HPCAL4, TEF, HDGFL2, SH3BGRL3, MYLK4, PSMF1, ARHGDIA, XPO5, RBX1, C11orf97, CCDC32, THTPA, RIPOR2, SGSM3, NSFL1C, RGS19, PIP4P1, TPGS1, ATP5IF1, LRP1B, MANBAL,
MAEL, COA7, MRPL54, MYL7, CDC42EP5, CNTN3, RBBP7, SPINT2, FBXL18, FETUB, MYL5, PANK2, CYP3A7, MCHR1, EPHA5, MDP1, DGUOK, IQCJ, EPHA10, PIN1, PRKCG, ARHGAP6, ROR2, EFNA3, NR6A1,
BHMT, ANKRD54, LY6H, HMGB3, SLC25A14, PPP1R37, NPTX2, EFEMP2, SPTBN2, ADAM29, SLC66A2, KCTD4, TMED6, GARIN1A, SNAP47, RGP1, SLC17A3, GLYATL2, RGS20, ANTKMT, KCNK13, TIMM10, GDPGP1, TNNI3, MPRIP,
TUBA1B, ZG16B, TSPAN14, ASH2L, GPAA1, TKFC, ADAMTS3, ELAC2, NCAM1-AS1, ENDOV, CLXN, MIR1915HG, ADGRL1, ADGRV1, KRABD3, FAM151B, MCMDC2, VTI1B, IZUMO4, FZD2, ATP6V1F, PRTN3, WBP1, TMEM238, THOC7,
MIR663AHG, PLAAT1, NDUFB3, CCN2, TNFRSF14, WIPI2, NIT1, P2RY6, COPRS, GMPPB, LRPAP1, LMTK3, MRPL17, MRPS23, BEGAIN, WDR74, XKRX, BRI3, SHISA4, FAH, SLC35B1, RHEBL1, VPS37B, CDC42SE2, IVL,
ADAD2, MAGEH1, CLSPN, COL20A1, CASP6, TM9SF4, C16orf95, CCN4, TOMM20P4, PNMA8B, MSANTD1, VRTN, IGFBP6, PPCS, NAXE, LAMTOR4, ZRANB3, WDR77, MIR7-3HG, DMAC2, CEP72, DDRGK1, DNAH5, GRIA1, LIN7B,
NOVA2, PPAT, PKP2, RAB3A, KXD1, ALDH7A1, LOC154761, HSPBP1, TMEM94, CSPG4P2Y, CRELD1, ERI3, CHEK2P2, OLFM2, ZFYVE21, NOD1, DOK5, PRPH2, SEPTIN5, MAPK11, SH2D3C, SNED1, LYVE1, SYNGAP1, ERC2,
KREMEN2, B9D2, CFAP58, INPPL1, KCNK2, NCOA1, MPV17, TNFRSF11B, RAP1GAP2, EDARADD, TUSC1, EXOSC4, DBN1, TMEM160, PITPNM2, LYRM2, ARPC5L, ID3, LOC100130100, PLCE1, SLC25A6, BLOC1S1, ZNF513, LOC148413, EIF2AK4,
SULT1A1, MICALL2, ADISSP, ROBO2, LPCAT1, PTPRA, FOXK1, GRINA

Low expression (421):
ZXDB, EPM2A, OR2T12, ESPN, ZNF225, ITIH1, GHSR, FHIP1A, CABP4, GIN1, APBA3, FLJ42393, TRIM74, ZNF740, LMX1B, RAG1, ACTRT1, LCE6A, C8orf74, ZNF708, FSCN3, GLYAT, CD70, HMGB4, PDCD1,
LOC100128843, RPL3L, SUGT1P1, HAND1, DCST2, AVP, LOC646670, TRIM72, YIPF7, PTPN7, SLC30A6, ACTL7A, RSPH6A, NPBWR2, C6orf15, LINC00574, ZNF813, HASPIN, SMTNL1, FNTA, AGBL2, ZNF595, ZNF283, OR5M9, OR6W1P,
ARHGEF15, EPB41L4A-AS2, TTTY3B, KIAA0087, DCAF8L2, NCR2, CEACAM21, LPIN3, CRNN, PRSS58, TNF, DNAH10, CCDC141, TAF5L, CCDC40, RBPJL, ZNF107, FAR1, CDKN2A-AS1, ZFP30, AQP8, KRTAP9-4, ZNF791, USP45, FSD2,
LOC493754, CELA3A, LAMC2, NUDT12, THAP10, OR2T6, KRTAP9-8, LPO, PRR15, BTBD18, CEBPZ, ATP11A, LRCH4, ESM1, LRRC30, LRRC37A16P, DUS1L, NBPF22P, ZNF655, ZP2, TCEANC, C16orf78, KRT15, C4BPA, LDHAL6A,
OR5V1, APIP, ZNF714, DDX39B, CCR7, ZNF146, RHO, LINC00602, ZCCHC4, NPY6RP, FCRL5, USP54, CIROZ, SETX, OR2M7, DEFB123, HAGLR, ASB4, ZNF230, KIAA1143, PANX3, UBE2E1, GIPC3, FAM157A, TRIM29,
SOS2, ZNF600, RBPJ, SYNPO2L, TRIM42, CYP2A13, PCDHGB7, ZNF496, GUSBP1, HMGCS2, LOC100129104, LOC284412, ZNF571, PHF6, CAMP, ZNF468, STKLD1, KNG1, SHLD2, HPX-2, ZNF85, TRIM64EP, BMP10, KIF20A, SLC25A47,
CDSN, PATE3, UBE2DNL, ATAD3C, TAS2R45, TAS2R19, GFM1, RALGAPA1, ZNF181, LINC00687, KRTAP10-2, KCNK15, TM6SF2, ZNF253, KRTAP9-2, UBOX5, BEST4, PRSS47P, KLHL29, SLC25A53, MRGPRG-AS1, GABRR1, FOXB1, TAS2R46, ZFYVE16,
LINC00029, FATE1, UPK3B, PAPOLB, EIF5AL1, ZC4H2, GIPR, ALKBH1, STAG1, ZNF224, CTSG, PCGF2, C9orf85, LINC00619, LINC00626, LINGO4, INSL4, IL17RE, ZNF43, ZNF732, PHF5A, PBRM1, HSPC081, IDO1, ZNF766,
ZNF730, ZNF117, PSG11, CHD2, ZNF99, NME3, MAB21L3, IFNA1, PATL2, SPRR1B, INTS5, ZNF707, KRTAP5-11, KRTAP23-1, KPRP, PCDHB1, GDPD4, SSU72L6, PIK3R6, TLX3, FBXO42, SERPINB9, OR2A2, AS3MT, LOC442517,
MSLN, TRPV6, LOC554207, RTL9, LEPROTL1, GPR139, NMUR1, NANOGP1, KRTAP13-4, MFSD6L, EIF2AK3, TMEM253, SMCR8, CRTAM, CARINH, TDRD3, SLC6A6, CSF2RB, SMR3A, SLC10A2, NLRP6, MMP9, SAV1, ST13, ICAM4,
ZNF625, HOXC4, CCP110, TLNRD1, SMCHD1, AP4E1, HMGB3P30, ZNF652, PTF1A, BPIFB2, NAALADL2, IYD, TFF2, SPRR2C, GPR119, CLEC10A, CA3, CHD1L, KRTAP11-1, EOLA1-DT, HOMEZ, ZNF678, FCER2, ISM2, TFAMP1,
KRTAP10-12, PCDHGB6, HRH4, WASHC4, RAB42, GGT3P, ZC3H12C, SOX7, SNAPC3, ALX3, PAIP1, SPAG1, OR11H4, CLIP4, PLPP6, LOC730110, LENG8, ZNF486, PGF, IL15RA, DYNLT5, SHROOM1, NCR1, LRRC15, PCDHB5,
PCK1, LEF1-AS1, TPH1, LOC646938, NTMT2, FLJ13224, SCGB1C1, ACP4, ZNF56P, LENEP, SPATA31J1, ZNF443, TEKT4, TBC1D12, IFNE, OR10W1, UGT3A1, ADH1C, ASIC3, FGF4, LOXHD1, PATL1, GABRR3, RAX, CHST4,
ZKSCAN8, ZNF260, OR2A12, HUS1B, NEK1, PWAR5, DMXL1, IL36A, SPINT3, LMAN1L, SEMG1, ZNF962P, KRTAP4-5, WFDC5, CKAP2, ZBTB38, CD300LD-AS1, GPR84, AQP7P1, LINC01278, EHMT1, ZNF227, FAM186B, HOXA7, DHX40,
DLL4, GORASP1, IPO5P1, SPATA32, NR0B2, KRTAP10-7, OR4K2, CIMAP1C, CDK5RAP2, CYP4B1, C20orf141, ZBTB25, CLEC4M, LOC646513, C11orf42, WFDC21P, BLOC1S5, TAS2R50, C3orf38, PLXNB3, CHRNE, S1PR2, LOC339059, EN2, SGCE,
POLK, SSU72P1, CYP11B1, SENP6, ZNF675, LOC643387, RNFT1, TMEM278, CPLX4, LINC02249, H3C12, NUCKS1, SOCS4, ZBTB49, CD300LB, ALPI, MEIS3P1, OR10C1, GNRHR, OR6C65, UBL3, TNFRSF10C, ZNF484, SENP7, HMGB3P24,
PAXBP1, TREX1, POC1B, STRN, TRIM4, TNFRSF8, LRRC63, SH2D6, LOC440173, LOC389705, PHF12, SSTR3, SLC67A1-AS, FUT3, ADAMDEC1, NPBWR1, ZBTB1, ZNF165, UVSSA, ADAM6, SLC10A1

Gene set: temporal pole, right, medial aspect
